Gene set: GOBP_NEGATIVE_REGULATION_OF_DENDRITIC_CELL_DIFFERENTIATION
Species: Homo sapiens
Database: MSigDB 2026.2.Hs, GO biological process
Description: negative regulation of dendritic cell differentiation
Exact source: GO:2001199

Members (6):
- CLEC12A (C-type lectin domain family 12 member A)
- FCGR2B (Fc gamma receptor IIb)
- HLA-G (major histocompatibility complex, class I, G)
- LILRB1 (leukocyte immunoglobulin like receptor B1)
- TMEM176A (transmembrane protein 176A)
- TMEM176B (transmembrane protein 176B)
